Organism: Homo sapiens
Source: miEAA, miRTarBase mature

microRNAs (14):
- hsa-miR-142-3p
- hsa-miR-203b-3p
- hsa-miR-217-5p
- hsa-miR-26b-5p
- hsa-miR-335-5p
- hsa-miR-3606-5p
- hsa-miR-3668
- hsa-miR-4418
- hsa-miR-509-3-5p
- hsa-miR-509-5p
- hsa-miR-6073
- hsa-miR-6807-3p
- hsa-miR-7852-3p
- hsa-miR-877-5p

microRNA set: ACBD3
